digestive tract morphogenesis
Homo sapiens, Harmonizome dataset GO Biological Process Annotations 2015

The process in which the anatomical structures of the digestive tract are generated and organized. The digestive tract is the anatomical structure through which food passes and is processed. (Gene Ontology, GO_0048546)

Link: http://amigo.geneontology.org/amigo/term/GO:0048546
Set type: biological process

Genes (19):
- SFRP5 (secreted frizzled related protein 5)
- BCL2 (BCL2 apoptosis regulator)
- SOX17 (SRY-box transcription factor 17)
- SOX10 (SRY-box transcription factor 10)
- FGFR3 (fibroblast growth factor receptor 3)
- NODAL (nodal growth differentiation factor)
- TP73 (tumor protein p73)
- VANGL2 (VANGL planar cell polarity protein 2)
- HIF1A (hypoxia inducible factor 1 subunit alpha)
- EGFR (epidermal growth factor receptor)
- SFRP2 (secreted frizzled related protein 2)
- ID2 (inhibitor of DNA binding 2)
- GLI1 (GLI family zinc finger 1)
- BBS7 (Bardet-Biedl syndrome 7)
- PITX2 (paired like homeodomain 2)
- EPHB3 (EPH receptor B3)
- FGFR2 (fibroblast growth factor receptor 2)
- STRA6 (signaling receptor and transporter of retinol STRA6)
- SFRP1 (secreted frizzled related protein 1)
